GO term: synaptic vesicle membrane organization
Species: Canis lupus familiaris
Database: Gene Ontology annotations
Description: A process that is carried out at the cellular level which results in the assembly, arrangement of constituent parts, or disassembly of the membrane surrounding a synaptic vesicle.
Identifier: GO:0048499
Synonyms: synaptic vesicle membrane organisation
Parent terms: is a membrane organization; part of endomembrane system organization
Child terms with annotated genes: synaptic vesicle fusion to presynaptic active zone membrane (9)
Aspect: biological process
Evidence codes: IBA biological aspect of ancestor; IEA electronic annotation

Genes annotated directly (2):
- AP3D1 (adaptor related protein complex 3 subunit delta 1): involved in, IEA
- TOR1A (torsin family 1 member A): involved in, IEA

Genes annotated directly: involved in, IBA (4):
- SYNGR1 (synaptogyrin 1)
- SYNGR2 (synaptogyrin 2)
- SYNGR3 (synaptogyrin 3)
- SYNGR4 (synaptogyrin 4)

Further genes annotated to more specific terms (9):
STX1B, A0A8I3RTL1, SNAP47, STX19, STX11, SNAP25, STX2, SNAP29, SNAP23
